Organism: Canis lupus familiaris
Source: Gene Ontology annotations
Aspect: cellular component
Evidence codes: IBA biological aspect of ancestor; IEA electronic annotation

Genes annotated directly (3):
- ATP6V1D (ATPase H+ transporting V1 subunit D): part of, IBA; IEA
- ATP6AP1 (ATPase H+ transporting accessory protein 1): part of, IBA; IEA
- ATP6AP1L (ATPase H+ transporting accessory protein 1 like): part of, IBA; IEA

Genes annotated directly: part of, IEA (6):
- ATP6V0A2 (ATPase H+ transporting V0 subunit a2)
- ATP6V0B (ATPase H+ transporting V0 subunit b)
- ATP6V0D1 (ATPase H+ transporting V0 subunit d1)
- ATP6V1A (ATPase H+ transporting V1 subunit A)
- ATP6V0C (ATPase H+ transporting V0 subunit c)
- ATP6V1F (ATPase H+ transporting V1 subunit F)

Further genes annotated to more specific terms (25):
- ATP6V1E2 (ATPase H+ transporting V1 subunit E2)
- VMA12 (vacuolar ATPase assembly factor VMA12)
- ATP6V0A4 (ATPase H+ transporting V0 subunit a4)
- ATP6V0A1 (ATPase H+ transporting V0 subunit a1)
- ATP6V1B2 (ATPase H+ transporting V1 subunit B2)
- ATP6V1G2 (ATPase H+ transporting V1 subunit G2)
- A0A8I3N6N7
- TCIRG1 (T cell immune regulator 1, ATPase H+ transporting V0 subunit a3)
- ATP6V0D2 (ATPase H+ transporting V0 subunit d2)
- A0A8I3NAN5
- VMA22 (vacuolar ATPase assembly factor VMA22)
- ATP6V0E1 (ATPase H+ transporting V0 subunit e1)
- ATP6V1C1 (ATPase H+ transporting V1 subunit C1)
- A0A8I3PBP9
- ATP6V1G1 (ATPase H+ transporting V1 subunit G1)
- LOC102152234
- ATP6AP2 (ATPase H+ transporting accessory protein 2)
- A0A8I3PSX8
- ATP6V1C2 (ATPase H+ transporting V1 subunit C2)
- RNASEK (ribonuclease K)
- A0A8I3PF02
- ATP6V1B1 (ATPase H+ transporting V1 subunit B1)
- ATP6V1E1 (ATPase H+ transporting V1 subunit E1)
- ATP6V1G3 (ATPase H+ transporting V1 subunit G3)
- ATP6V1H (ATPase H+ transporting V1 subunit H)

GO term: proton-transporting V-type ATPase complex
A proton-transporting two-sector ATPase complex that couples ATP hydrolysis to the transport of protons across a concentration gradient. The resulting transmembrane electrochemical potential of H+ is used to drive a variety of (i) secondary active transport systems via H+-dependent symporters and antiporters and (ii) channel-mediated transport systems. The complex comprises a membrane sector (V0) that carries out proton transport and a cytoplasmic compartment sector (V1) that catalyzes ATP hydrolysis. V-type ATPases are found in the membranes of organelles such as vacuoles, endosomes, and lysosomes, and in the plasma membrane.
Identifier: GO:0033176
Synonyms: hydrogen-translocating V-type ATPase complex
Parent terms: is a proton-transporting two-sector ATPase complex; is a cation-transporting ATPase complex; is a ATPase complex
Child terms with annotated genes: vacuolar proton-transporting V-type ATPase complex (31); proton-transporting V-type ATPase, V0 domain (13); proton-transporting V-type ATPase, V1 domain (15); plasma membrane proton-transporting V-type ATPase complex (2)
